Organism: Mus musculus
Source: Enrichr
Each entry lists genes associated with a phenotype.

MP:0000867 abnormal cerebellum anterior vermis morphology: Fgf17, Foxb1, Ebf2, Npc1, Wnt1
MP:0000869 abnormal cerebellum posterior vermis morphology: Lmx1a, En1, Npc1
MP:0000884 delaminated Purkinje cell layer: Kcnj6, Reln, Mthfr, Cdk5r1, Rora
MP:0000888 absent cerebellar granule layer: Prkab1, Acp2, Bicd2
MP:0000899 abnormal corpora quadrigemina morphology: Ireb2, Unc5c, Pax2
MP:0000906 abnormal trigeminal V mesencephalic nucleus morphology: Kif2a, Otx1, Sod2
MP:0000909 abnormal facial motor nucleus morphology: Nrp1, Nmnat2, Hoxb1, Clcf1, Casp2, Bcl2, Bax, Vegfa
MP:0000910 small facial motor nucleus: Cntfr, Ntrk2, Hoxb1, Phox2b
MP:0000917 obstructive hydrocephaly: Nek1, Ulk4, Jam3
MP:0000919 cranioschisis: Celsr1, Zic3, Foxi3, Casp3, Cycs, Grhl2, Kdm6a, Tfap2a
MP:0000923 abnormal roof plate morphology: Foxc1, Lmx1a, Tmem67, Luzp1, Msx1, Arhgap35
MP:0000933 abnormal rhombomere morphology: Egr2, Lmx1a, Ift172, Hoxa2, Fbln1, Mafb, Gli3
MP:0000935 abnormal folding of telencephalic vesicles: Tgif1, Apaf1, Gli3
MP:0011176 abnormal erythroblast morphology: Trpc2, Tdp2, Tmod3, Slc4a1, Samd9l
MP:0000954 decreased oligodendrocyte progenitor number: Pdgfra, Cntf, Cxcr2, Olig2, Hoxb2, Slc17a5
MP:0000956 decreased spinal cord size: Afg3l2, Vit, Hgs, Ntf3, Cacna2d2, Ptk7, Zfp24, Runx3
MP:0000958 peripheral nervous system degeneration: Galc, Arsb, Lpin1, Nmnat2, Dst, Scn8a, Scyl1, Ndrg1
MP:0000959 abnormal somatic sensory system morphology: Egr3, Sall3, Bdnf, Etv1, Etv4
MP:0000962 disorganized dorsal root ganglion: Msgn1, Slk, Mycn, Tcof1, Fkbp8, Pax3
MP:0000997 abnormal joint capsule morphology: Smad3, Sharpin, Il6st
MP:0001007 abnormal sympathetic system morphology: Bdnf, Npy1r, Erbb3
MP:0001017 abnormal stellate ganglion morphology: Creb1, Ntf3, Alk
MP:0001021 small L4 dorsal root ganglion: Ngfr, Ntrk2, Gal, Bdnf, Ntf5, Zfp106
MP:0001024 small L5 dorsal root ganglion: Gal, Ntf3, Zfp106
MP:0001025 abnormal sympathetic neuron morphology: Ret, Bcl2l11, Egr3, Artn, Casp2, Bax, Sox10, Gfra3
MP:0001034 abnormal parasympathetic ganglion morphology: Phox2a, Neurog2, Ascl1
MP:0001038 abnormal cholinergic neuron morphology: Ngfr, Lmna, Acvrl1, Egr3, Arx, Lhx8, Sorl1, Otc
MP:0001048 absent enteric neurons: Ret, Ednrb, Sall4, Gdnf, Ece1, Ihh, Gfra1, Ascl1
MP:0001054 failure of neuromuscular synapse presynaptic differentiation: Lrp4, Musk, Agrn
MP:0001055 failure of neuromuscular synapse postsynaptic differentiation: Lrp4, Lamb2, Musk
MP:0001059 optic nerve atrophy: Rybp, Ndufs4, Prss56, Bbs4
MP:0001061 abnormal oculomotor nerve morphology: Nr6a1, Phox2a, Nrp2, Tubb3, Efnb1, Sema3f
MP:0001063 abnormal trochlear nerve morphology: Nr6a1, Phox2a, Unc5c, Tubb3
MP:0001068 abnormal mandibular nerve branching: Dlx2, Tbx1, Nrg1
MP:0001072 abnormal vestibulocochlear nerve morphology: Nrp1, Tbx1, Eya1, Erbb4, Otulin
MP:0001076 abnormal hypoglossal nerve morphology: REG1A, Hrk, Sall3, Cdk5, Nrg1, Mnx1, Cln8, Arhgap35
MP:0001082 abnormal geniculate ganglion morphology: Egr2, Eya1, Erbb4, Bdnf, Rdh10, Hoxa1, Neurog2, Phox2b
MP:0001083 small geniculate ganglion: Phox2a, Ntrk2, Bdnf, Ntf3, Ntf5, Chrd, Hoxb2, Pou4f1
MP:0001084 abnormal petrosal ganglion morphology: Nrg1, Neurog2, Phox2b
MP:0001088 small nodose ganglion: Phox2a, Ntrk2, Ntrk3, Bdnf, Ntf3, Ntf5, Nrg1, Chrd

Collection: MGI Mammalian Phenotype 2017
